Organism: Homo sapiens
Source: Probes & Drugs

Targets (4):
- CHRNA3 (cholinergic receptor nicotinic alpha 3 subunit): cellular pActivity 4.6
- CHRNA4 (cholinergic receptor nicotinic alpha 4 subunit): cellular pActivity 6.69
- CHRNB2 (cholinergic receptor nicotinic beta 2 subunit): cellular pActivity 6.69
- CHRNB4 (cholinergic receptor nicotinic beta 4 subunit): cellular pActivity 5.5

Compound: PD091498
